Organism: Homo sapiens
Source: ChEA3 tissue library, osteoblast
Content: genes co-expressed with the factor in samples of this tissue

Co-expressed genes (300):
PDIA3 BRSK1 SMG7 HSP90B1 PLOD1 VEGFA ZSWIM5 UBE2O EMC1 TENT4A LOXL2 P4HB CREB3L2 STC2 POM121C GDI1 ZNF596 USP7 RAB3A KDM2A POFUT2 SUPT6H P4HA2 SLC38A5 RBBP6
PITPNM2 POM121 SLC2A1 MNMIP1 P4HA1 PXN KDM3A SYVN1 GYS1 RAB40C GPAT3 CFAP96 ATG9A APLP1 JARID2 RCOR1 CKAP4 FBRS ZNF384 SLC35E1 PORCN CLSTN1 UBE2Z ULK1 RP11-61L23.2
RNF122 SLC6A8 SPRED3 LMAN1 BRD2 GATA6 FKBP10 CLCF1 SLC9A1 SLC1A1 DNMBP PPME1 GANAB DPYSL4 SNAPC4 KDM6B RUSC2 GCKR PLXNB3 VWA1 NPIPB11 QSOX1 PDIA6 SLC16A3 HSPA1L
CHSY1 GPR146 STK35 YIPF3 GPI ZDHHC9 MCHR1 ASPH GOLGA2 MTF1 SH3BGRL3 TLE3 SLC41A1 CNNM4 BPNT2 MYPN PPFIA4 CMIP PEDS1 STX1A NR1D1 PLOD2 FAM171A1 JUN CA12
SLC16A2 BNIP3 SEC16A MGAT5 HOXA4 FURIN PIAS3 ANGPTL4 ANKRD37 PLAGL1 ABCF3 MBD1 UBAP2L SMIM3 MAPK7 IKZF4 SNHG28 ZNF274 TMEM131 AGPAT3 B4GALT1 PRKCD SCAF4 EPN2 UBE2R2
CCDC188 TGFBI SRPRA NPTX1 CERCAM GPATCH8 KDM4B PRKCSH XYLT2 ITGA5 ACADVL LOXL3 TNFRSF10D MPRIP FKRP FER1L4 VKORC1 EFNA3 OTUD3 MAML1 PPP6R1 POFUT1 C10orf90 NDNF BTN2A1
CTB-60B18.22 PRKCG TMEM214 PPP2R5B KY RPN2 AMPD2 MLXIP CPOX PRSS53 PIGS MAGEA5P CTB-60B18.6 PLXNA3 RP11-274B21.2 EFEMP2 FAM168A GLYR1 TSHZ3 PFKFB3 KLF7 DNAJC25 KCTD11 SLC16A1 EVL
RPRD2 HK2 DCAF5 ALOXE3 NCSTN HLA-G MYADM NPAS2 DOK3 ERRFI1 ATOSB MAGED1 QSOX2 BAG3 PFKFB4 LDHA RPSAP52 TESK1 TAF4 EGLN3 FAM120B OTUD5 RNF111 ANGPTL6 XPO6
PFKL GALNT2 MAP2K1 GPR173 SYNPO SLC39A7 BNIP3P18 NMNAT2 TBL2 BIRC7 TM9SF4 SERPINE1 CLPTM1 SEPTIN9 FAM47E-STBD1 PTPN12 PIGCP1 GFRA2 FOXH1 LHB CSRNP2 NLRC4 IFNE VAV2 PIEZO1
LGALS16 SPAG4 RAPGEF4 SRPK3 ALDOC ATG9B SPRY3 TM2D2 LOX PCTP FGF2 NTF4 ADGRL4 PLOD3 KRT8P43 EIF3IP1 AANAT CD44 FTSJ1 TMEM184B BCOR TBC1D9B CSNK2A1 OSBP LINC03040
MTND6P7 TGFB1 EGLN1 MORC2 ALDOA MMP19 ANPEP SMAP2 RPL17P50 STT3A PTPRF VIP SEC61A1 RP11-403F21.4 NANOGP4 DLX3 MMP10 RP11-231C14.4 NAV1 NACC1 TRH BHLHE40 MTCYBP16 FAM222B IGFBP3
ASB1 LMLN FUBP3 TFRC PMEPA1 MTND6P4 ENO2 PGK1 WDR45B RP4-740C4.5 SH2B3 RP11-155G14.5 ADGRG1 RCN3 PHF12 IFNA1 CTC-281F24.5 BET1L SYNGR3 RNF215 PSMD4P1 NCOA6 PLIN2 ERP44 COLGALT1

Transcription factor: NHLH1 (nescient helix-loop-helix 1)
